Gene list: positive regulation of transcription from rna polymerase ii promoter in response to stress
Species: Homo sapiens
Database: Harmonizome dataset GO Biological Process Annotations 2015
Description: Any process that increases the frequency, rate or extent of transcription from an RNA polymerase II promoter as a result of a stimulus indicating the organism is under stress. The stress is usually, but not necessarily, exogenous (e.g. temperature, humidity, ionizing radiation). (Gene Ontology, GO_0036003)
Link: http://amigo.geneontology.org/amigo/term/GO:0036003
Set type: biological process

Genes (18):
- MAPK7 (mitogen-activated protein kinase 7)
- DDIT3 (DNA damage inducible transcript 3)
- CEBPB (CCAAT enhancer binding protein beta)
- ATF6B (activating transcription factor 6 beta)
- CHD6 (chromodomain helicase DNA binding protein 6)
- ATF6 (activating transcription factor 6)
- MUC1 (mucin 1, cell surface associated)
- CREB3L1 (cAMP responsive element binding protein 3 like 1)
- VEGFA (vascular endothelial growth factor A)
- NFE2L2 (NFE2 like bZIP transcription factor 2)
- KLF2 (KLF transcription factor 2)
- HSPA5 (heat shock protein family A (Hsp70) member 5)
- MBTPS2 (membrane bound transcription factor peptidase, site 2)
- ATF4 (activating transcription factor 4)
- NOTCH1 (notch receptor 1)
- MT3 (metallothionein 3)
- CREB3L3 (cAMP responsive element binding protein 3 like 3)
- HIF1A (hypoxia inducible factor 1 subunit alpha)
